Transcription factor: EHF (ETS homologous factor)
Species: Homo sapiens
Database: ChEA3, GTEx co-expression library
Content: the 300 genes whose expression follows the factor's most closely across GTEx samples

Co-expressed genes (300):
BARX2, TACSTD2, DSC2, FUT6, TTC22, ZNF185, DSG3, CAPN1, FUT3, PPL, SPINT1, A2ML1, VSIG10L, MPZL2, S100A14, ZDHHC13, SMAGP, PROM2, MALL, FUT2, RAB25, TMEM184A, C6orf132, CRYBG2, EPHA1,
DSG1-AS1, CDCP1, SERPINB13, PAX9, GJB2, FAM135A, PTK6, EPHA2, KRT13, FAM3D, MUC21, GRHL1, TMPRSS11E, CSTA, RIPK4, MAB21L4, TRIM16, RAET1E, RAET1L, S100A16, MAL2, TMPRSS11A, TMEM40, CRYBG1, VPS4B,
SPRR3, KLK13, GBP6, SACK1H, IL1RN, TGM1, ANXA1, C1orf116, CLCA2, SACK1A, CLINT1, TMPRSS11F, PRSS22, GRHL3, SPINK5, TPRXL, CNFN, CYSRT1, GIPC1, EDAR, KRT4, PRSS27, NIBAN2, SPRR1A, NMU,
ENDOU, LRATD2, KLK10, FABP5, CBR3-AS1, TMPRSS11D, ESRP1, RELCH, LINC00330, RNF223, TMOD3, PITX1, TMPRSS11B, EVPLL, AQP3, EPIST, IQANK1, TTLL12, ESRP2, ADH7, RABGGTA, RHCG, PLD2, LINC00958, SCEL,
STX19, HES2, EPS8L1, TRPV4, PRRG4, UGT1A7, KLK11, PHACTR4, ZBTB7C, LAD1, TTC9, GPR78, TMPRSS11BNL, SERPINB3, TMPRSS4, FGFBP1, EVPL, ERO1A, RAB10, EMP1, RAB27B, EPS8L2, CAPN14, CRNN, ECM1,
GRB7, CRABP2, CSTB, TXNDC17, KRT78, GRHL2, TGM3, ESPL1, ABHD17C, PADI1, LPAR5, GPR87, CTNND1, ABTB3, CIMAP2, LINC01269, GSTP1, OTOP3, MAL, MYO5B, IGSF3, TXN, LINC02178, IVL, CD164L2,
KLF5, SLK, EPGN, SPRR1B, ZSWIM4, BICDL2, RHBDL2, GALNT3, PRDM1, ZNF562, EYA2, C19orf33, CCDC120, SERPINB2, TMEM79, SH2D3A, STAP2, NCCRP1, LY6D, LINC01873, KLK12, PIGN, S100A2, KRT15, SPRR2A,
RCOR1, FAM110C, RHOV, MAPK13, SOWAHC, RNF222, KDF1, VAMP8, SCNN1A, LYPD3, GJB6, DTX2, CALML3, PKP3, F11R, SULT2B1, TPRG1, SFN, SOX15, GNA15, ZDHHC5, ACOX3, SAMD9, CD9, GID8,
SSH3, TMPRSS11GP, PPP4R1, LINC02487, CBR3, PYM1, CRB3, PGM2, RNF225, ARF6, RAB11A, IL36A, USH1G, CDH1, MAST4, CPNE3, CRCT1, BMAL2, CDKN2B, SDCBP2, C15orf62, ELF3, DYNAP, LYPD2, USP6NL,
GGT6, MSGN1, PLEKHN1, NHERF1, NIPAL1, SCRIB, ZNF860, N4BP3, MIR205HG, ARHGAP32, RASAL1, P2RY1, AFDN, DHRS1, ZNF823, OR7E91P, RAET1G, RBBP8NL, CEACAM6, NAA20, RREB1, ADGRF1, GLTP, GOLGA2P7, PLEKHM1,
CBLC, MAB21L3, MEAK7, OVOL2, KRT5, FBXW10B, CLIC3, GALNT1, FZD10, TMED3, ALDH3A1, THSD4, TBX6, NECTIN1, ST14, SCAMP2, CELSR1, PTPRF, CDS1, STYK1, SEMA4B, SPINK7, DUOXA1, KRT6A, PRSS8,
SPRR2D, RHOD, PLEKHA7, PHLDA1, TUBA1C, IRF6, CLDN4, LAMB3, STK24, GPR15LG, CRISP3, LINC02323, DGKA, PGLYRP3, OR7E14P, CHMP4C, TP53I3, KRT19, TMEM45B, FALEC, CLDN7, RAB38, RCC2, NECTIN4, SPINT1-AS1
